# Adenocarcinoma of prostate

Organism: Homo sapiens
Source: Enrichr library DisGeNET
Set type: genes associated with a disease
Resource: https://www.disgenet.org

Genes (215):
ACY1, ADCYAP1R1, ADRB2, AGR2, AKR1C3, AKT1, ALOX15B, AMACR, ANG, ANP32A, ANP32CP, ANP32D, ANXA1, APRT, AR, ARHGAP1, ARHGAP21, ATM, AURKA, AXIN1, BAX, BCL2, BMP3, BPIFA2, BRAF,
BRCA1, BRCA2, CASP3, CBLL2, CCL2, CCL5, CCND1, CD44, CDKN1B, CDKN2A, CHEK2, CHGA, CIB1, CLDN3, CNOT9, COL18A1, CPN1, CPN2, CRISP3, CRYZ, CSF2, CTNNB1, CTNND2, CTSD, CXCR4,
CYGB, CYP7B1, DBI, DCXR, DLG1, DPT, DUSP2, DVL3, DYNLL1, EDN1, EDNRB, EGF, EGFR, EGR1, EPHB2, ERBB2, ERG, ESR1, ESR2, FANCA, FASN, FGFR1, FLT1, FOLH1, FOLH1B,
FOXA1, FOXA2, FSD1, FSD1L, FYN, GAD1, GNRH1, GRP, GSN, GSTP1, HDAC2, HES6, HEXIM1, HEY1, HIF1A, HPGDS, HPN, HRAS, HSF1, IDH1, IFNA1, IFNA13, IFNG, IGFBP2, IGFBP3,
IGFBP4, ILK, KDM3A, KDR, KLF6, KLK14, KLK15, KLK3, KRAS, LMNA, MAD1L1, MAP2K1, MAP3K8, MDM2, MED1, MED12, MIR141, MIR155, MIR204, MIR221, MMP3, MMP7, MMP9, MSMB, MUL1,
MYC, MYCN, NGF, NGFR, NME1, NOTCH1, NPEPPS, NPM1, NQO1, NTS, OLFM4, PALB2, PCNA, PDK1, PEG10, PIK3CA, PIP, PKN2, PLAG1, PLPP1, PNPT1, PPARA, PPP2R1A, PPP5C, PPT1,
PRKN, PROS1, PRRT2, PSAT1, PSMG1, PSPH, PSPN, PTEN, PTGS2, PTHLH, PTK6, REG1A, RIDA, ROS1, RXRA, S100A4, S100A6, SAT2, SCD, SERPINE1, SERPINE2, SH2B1, SH3GLB2, SH3PXD2A, SIAH2,
SIN3B, SLC18A2, SLC5A5, SMAD4, SOCS2, SOD2, SPATA19, SPHK1, SPOP, SRY, ST14, STAT3, STXBP3, SULT1E1, TAC1, TCHP, TFAP2A, TGM2, TLR4, TMPRSS2, TNC, TNF, TNFRSF12A, TNFRSF1B, TNFRSF25,
TP53, TRAM1, TRPV6, UCN, UTS2R, VCAN, VEGFA, XLOC_009911, XPO1, XRCC1, XRCC3, XRN1, ZBED1, ZFX, ZFY
